Lodderomyces elongisporus NRRL YB-4239: curated Gene Ontology annotations
Source: UniProt-GOA
Evidence codes: IDA direct assay; ISS sequence or structural similarity

cytoplasm (cellular component, GO:0005737)
- SFH5 (Phosphatidylinositol transfer protein SFH5): located in, ISS
- ATG4 (Probable cysteine protease ATG4): located in, ISS
- YAE1 (Protein YAE1): located in, ISS
- DUS3 (tRNA-dihydrouridine(47) synthase [NAD(P)(+)]): located in, ISS
- DEF1 (RNA polymerase II degradation factor 1): located in, ISS
- DRE2 (Fe-S cluster assembly protein DRE2): located in, ISS
- IML2 (Inclusion body clearance protein IML2): located in, ISS
- LELG_00410 (Leucine aminopeptidase 2): located in, ISS
- CDC123 (Translation initiation factor eIF2 assembly protein): located in, ISS

cytosol (cellular component, GO:0005829)
- NCS2 (Cytoplasmic tRNA 2-thiolation protein 2): located in, ISS
- NCS6 (Cytoplasmic tRNA 2-thiolation protein 1): located in, ISS

endoplasmic reticulum membrane (cellular component, GO:0005789)
- SFH5: located in, ISS
- SEC11 (Signal peptidase complex catalytic subunit SEC11): located in, ISS

mitochondrial inner membrane (cellular component, GO:0005743)
- RMD9 (RNA-binding protein RMD9, mitochondrial): located in, ISS

mitochondrial intermembrane space (cellular component, GO:0005758)
- DRE2: located in, ISS

mitochondrial matrix (cellular component, GO:0005759)
- LELG_00550 (Succinate dehydrogenase assembly factor 2, mitochondrial): located in, ISS
- CAF17 (Iron-sulfur cluster assembly factor IBA57 homolog, mitochondrial): located in, ISS

mitochondrial outer membrane (cellular component, GO:0005741)
- CBR1 (NADH-cytochrome b5 reductase 1): located in, ISS

nucleus (cellular component, GO:0005634)
- ATG4: located in, ISS
- YAE1: located in, ISS
- RIX1 (Pre-rRNA-processing protein RIX1): located in, ISS
- IPI1 (Pre-rRNA-processing protein IPI1): located in, ISS
- DUS3: located in, ISS
- DEF1: located in, ISS
- IML2: located in, ISS
- LELG_00410: located in, ISS
- IPI3 (Pre-rRNA-processing protein IPI3): located in, ISS
- CHL1 (ATP-dependent DNA helicase CHL1): located in, ISS

phagophore assembly site (cellular component, GO:0000407)
- ATG4: located in, ISS

vacuolar membrane (cellular component, GO:0005774)
- LELG_02615 (Vacuolar membrane protease): located in, ISS
- ATG8 (Autophagy-related protein 8): located in, ISS

5'-3' DNA helicase activity (molecular function, GO:0043139)
- CHL1: enables, ISS

ATP binding (molecular function, GO:0005524)
- CDC123: enables, ISS

ATP hydrolysis activity (molecular function, GO:0016887)
- SPB4 (ATP-dependent rRNA helicase SPB4): enables, ISS
- RRP3 (ATP-dependent rRNA helicase RRP3): enables, ISS
- INO80 (Chromatin-remodeling ATPase INO80): enables, ISS
- CHL1: enables, ISS

NADH dehydrogenase activity (molecular function, GO:0003954)
- CBR1: enables, ISS

aminopeptidase activity (molecular function, GO:0004177)
- LELG_00410: enables, ISS

cytochrome-b5 reductase activity, acting on NAD(P)H (molecular function, GO:0004128)
- CBR1: enables, ISS

cytochrome-b5 reductase activity, acting on NADH (molecular function, GO:0090524)
- CBR1: enables, ISS

epoxide hydrolase activity (molecular function, GO:0004301)
- LELG_00410: enables, ISS

geranylgeranyl diphosphate synthase activity (molecular function, GO:0004311)
- LELG_03922 (Geranylgeranyl pyrophosphate synthetase): enables, IDA PMID:23493556

iron-sulfur cluster binding (molecular function, GO:0051536)
- NAR1 (Cytosolic Fe-S cluster assembly factor NAR1): enables, ISS

mRNA dihydrouridine synthase activity (molecular function, GO:0106414)
- DUS3: enables, ISS

magnesium ion binding (molecular function, GO:0000287)
- CDC123: enables, ISS

protein folding chaperone (molecular function, GO:0044183)
- CDC123: enables, ISS

signal peptidase activity (molecular function, GO:0009003)
- SEC11: enables, ISS

tRNA binding (molecular function, GO:0000049)
- NCS6: enables, ISS

zinc ion binding (molecular function, GO:0008270)
- LELG_00410: enables, ISS

eukaryotic translation initiation factor 2 complex assembly (biological process, GO:1905143)
- CDC123: involved in, ISS

geranylgeranyl diphosphate biosynthetic process (biological process, GO:0033386)
- LELG_03922: involved in, IDA PMID:23493556

iron-sulfur cluster assembly (biological process, GO:0016226)
- NAR1: involved in, ISS

mitochondrial electron transport, succinate to ubiquinone (biological process, GO:0006121)
- LELG_00550: involved in, ISS

peptide catabolic process (biological process, GO:0043171)
- LELG_00410: involved in, ISS

protein histidyl modification to diphthamide (biological process, GO:0017183)
- CBR1: involved in, ISS

protein maturation (biological process, GO:0051604)
- YAE1: involved in, ISS

protein-FAD linkage (biological process, GO:0018293)
- LELG_00550: involved in, ISS

tRNA thio-modification (biological process, GO:0034227)
- NCS2: involved in, ISS
- NCS6: involved in, ISS

tRNA wobble base 5-methoxycarbonylmethyl-2-thiouridinylation (biological process, GO:0002926)
- CBR1: involved in, ISS

tRNA wobble uridine modification (biological process, GO:0002098)
- NCS2: involved in, ISS
- NCS6: involved in, ISS
